GO term: arrestin family protein binding
Species: Homo sapiens
Database: Gene Ontology annotations
Description: Binding to a member of the arrestin family, proteins involved in agonist-mediated desensitization of G protein-coupled receptors.
Identifier: GO:1990763
Parent terms: is a protein binding
Aspect: molecular function
Evidence codes: IDA direct assay; IEA electronic annotation; IPI physical interaction; NAS non-traceable author statement

Genes annotated directly (11):
- CREB1 (cAMP responsive element binding protein 1): enables, IEA
- CHRM2 (cholinergic receptor muscarinic 2): enables, IPI with UniProtKB:P17870 PMID:11566136
- GPR62 (G protein-coupled receptor 62): enables, IDA PMID:28827538
- SLC9A5 (solute carrier family 9 member A5): enables, IDA PMID:15699339
- ITCH (itchy E3 ubiquitin protein ligase): enables, IPI with ARRDC1 PMID:23886940; IPI with ARRDC3 PMID:23886940
- GPR61 (G protein-coupled receptor 61): enables, IDA PMID:28827538
- ARRB1 (arrestin beta 1): enables, IPI with ARRDC1 PMID:23886940
- DRD1 (dopamine receptor D1): enables, IPI with ARRB2 PMID:33571431
- GPR135 (G protein-coupled receptor 135): enables, IDA PMID:28827538
- ARRDC1 (arrestin domain containing 1): enables, IPI with UniProtKB:P29066 PMID:23886940; IPI with UniProtKB:P29067 PMID:23886940; IPI with ARRB1 PMID:23886940
- FFAR4 (free fatty acid receptor 4): enables, IDA PMID:22282525

Complexes and other annotated entities (1):
- Chemerin-CMKLR1 receptor-ligand complex: enables, NAS PMID:39466725
